# DMRT3 (doublesex and mab-3 related transcription factor 3)

Organism: Homo sapiens
Source: ChEA3 tissue library, circulatory
Content: genes co-expressed with the factor in samples of this tissue

Co-expressed genes (300):
OFD1P15Y, OR7E4P, RP11-10F11.2, OR7E129P, POLR2CP1, TRAJ10, MGAM2, TRAJ16, TRAJ3, TRAJ31, TXK, LEF1, TRAJ6, TRAJ48, TRAJ41, TRAJ23, TRAJ9, CD3E, C11orf65, TRAJ37, TRAJ29, RP1-223D17.1, IPCEF1, TRAJ42, BTLA,
TRAJ21, TRAJ2, TRAJ55, TRAJ36, RASGRP2, ARG1, DENND2D, TRAV17, TRAJ17, TRAV27, IKZF1, IGHVIII-2-1, RP11-317B3.2, TRAJ27, TRBJ1-5, TRBV23-1, TIMD4, FKBP5, CTD-2193P3.1, AC073310.4, RP11-241M13.2, PZP, STAB2, GPA33, FNDC9,
TRAJ7, CAMK4, TCF7, RBBP8P1, CCNG1P1, TRBV12-1, TRAJ43, TRAJ51, TFDP3, RP13-93L13.1, ATP5MC2P3, SPIC, MROH9, TRAJ52, TRAJ33, SELL, RP11-558F24.2, DEFA1B, RP5-1092L12.2, NLRP6, VNN2, FYB1, OR10G2, RP11-271K11.5, FCGR3B,
ZNF831, TRAJ11, TNFSF11, RP11-564A8.8, TGIF2LX, RNF138P1, TRAJ38, TRBJ1-6, TRAJ8, APOBR, RP11-327P2.7, TRAJ40, TRAJ44, KBTBD11, TRAV12-1, FDCSP, GVINP1, TRBV6-8, ATM, RDM1, SORL1, SCML4, TRBJ1-3, SIRPG, CTB-133G6.1,
TRBV6-6, GNAT3, TRAJ25, TBC1D10C, TRBV7-6, KRTAP10-8, RP1-151B14.9, PARVG, SUPT4H1P2, RP11-995C19.2, SCN4A, TRBV16, IKZF2, BTNL9, TRAJ19, HSPE1P11, AC010086.1, RP4-673D20.5, TRBV7-5, GOLGA5P1, TRAJ1, TMC8, TRAJ20, TLDC2, TRAJ46,
KRT18P1, TRAJ13, TRAJ28, CNR1, PZP2P, LRRC37A2, TRBV19, TRABD2A, PNISR, CXCR2P1, AQP7P5, TRAV29DV5, OR5H6, VN1R4, STK4, AC007562.1, BNIP3P29, SMCHD1, NKTR, CSF3R, RP11-236F9.2, RBL2, FAM185BP, TRAJ18, FAM30B,
IGHV1OR21-1, CCL21, PHB2P1, TRAJ30, CELF2, GPR160, FLT3, OR2Y1, ETS1, GLT1D1, KRTAP10-4, OLFM3, FCMR, TRAJ39, IGHV3-38, MS4A4E, RP11-178D12.2, CD177P1, MYO3A, ITK, RP11-63E5.1, CXCL13, SLC11A1, RP11-816B4.1, FCRL1,
KRTAP10-2, LIFR, TRAJ12, ADGRG5, CTHRC1P1, SLC6A18, MRPS17P5, KANSL1, PKHD1, CCDC185, RP11-1008M1.1, MRM3P1, B3GALNT1P1, ANTXRLP1, TRBV5-6, DGKA, KIR2DL1, FP325317.1, RP11-182I10.1, ADH1B, RP11-395L14.17, ARL17B, GKN3P, PDSS1P1, TRBV15,
LRRN2, MPO, TXNIP, BPIFA3, ATOSA, OR1X5P, TRBJ1-4, AC073052.1, IL16, RP11-428G5.4, NOBOX, RESF1, CST9, SLED1, YES1P1, TRAJ24, HNRNPA1P76, LYZL6, TRBV7-7, LRRC37A3, OR4H12P, RP5-1049G16.4, LRRC37BP1, DPEP2, BCAS2P2,
EDAR, CATSPER4, MYB, IL1R2, IL7R, RCAN3, SNRPCP20, STK17B, KRTAP24-1, RP11-798G7.4, LY9, CCDC88B, AQP7, NKX1-1, RP11-755J8.1, GPR15, TRBJ1-1, C11orf21, IKZF3, KCTD9P1, TRBJ1-2, GPR18, RPS6P8, DOCK8, AC022819.1,
KIR3DL3, RP3-340B19.5, PCGF7P, SLC26A7, BCL2, ARRDC5, PIK3IP1, TRIM42, RP11-225N10.3, ICE2P1, DEFA4, RP11-428I12.1, RP11-182I10.2, FMN1, TAAR5, TCP11X1, MAP2K1P1, MS4A1, APOOP1, JAK3, RP11-678G14.6, OXNAD1, TRAV1-2, TRAF3IP3, ZNF90P1,
CCNL2P1, RP11-677N16.1, OR5H2, DEFA1, RP11-312P21.2, FOXO3, PRSS3P3, DAPP1, ROCK1, OR14A2, FHIT, C12orf42, SNX20, ZPBP2, SLC68A2P, TENM1, ZFAND5, TBATA, GCM2, RP11-275F13.3, OR13A1, OR4D9, EIF4E1B, RP11-380G5.3, ZBTB25
